# Arachnoid barrier cells, Brain

Organism: Mus musculus
Source: singleCellBase
Tissue: Brain

Markers, PMID 30096314 (2):
- Abcg2 (ATP binding cassette subfamily G member 2 (Junior blood group))
- Pgp (phosphoglycolate phosphatase)

Markers, PMID 31551601 (3):
- Gja1 (gap junction protein, alpha 1)
- Slc47a1 (solute carrier family 47, member 1)
- Slc6a13 (solute carrier family 6 (neurotransmitter transporter, GABA), member 13)

Papers: Molecular Architecture of the Mouse Nervous System | Single-cell transcriptomic profiling of the aging Mouse brain
